Disease: cicatricial pemphigoid
Species: Rattus norvegicus
Database: Rat Genome Database disease ontology annotations
Description: A pemphigoid that is characterized by skin lesions and scaring and located in mucous membranes and located in skin.
Identifier: DOID:11656
Synonyms: benign mucosal pemphigoid; benign mucosal pemphigoids; benign mucous membrane pemphigoid; benign mucous membrane pemphigoid with ocular involvement; cicatricial pemphigoid with ocular involvement; mucous membrane pemphigoid
Parent terms: is a pemphigoid; is a conjunctival disease
Evidence codes: ISO sequence orthology

Genes annotated directly (6):
- RT1-Bb (RT1 class II, locus Bb): susceptibility, ISO PMID:9008223; ISO PMID:9683867
- RT1-Db1 (RT1 class II, locus Db1): susceptibility, ISO PMID:8052655; ISO PMID:9683867
- Tnf (tumor necrosis factor): ISO PMID:7750940
- Clu (clusterin): ISO PMID:12036968
- Ptger3 (prostaglandin E receptor 3): ISO from CTD PMID:21966456
- Il1rn (interleukin 1 receptor antagonist): ISO PMID:11448121
